Organism: Homo sapiens
Source: miEAA, MNDR precursor

microRNAs (1):
hsa-mir-205

microRNA set: Hereditary hemorrhagic telangiectasia
